pi-body
Rattus norvegicus, Gene Ontology annotations

A P granule that contains the PIWIL2-TDRD1 module, a set of proteins that act in the primary piRNA pathway. The pi-body corresponds to the cementing material between mitochondria found in gonocytes.

Identifier: GO:0071546
Synonyms: intermitochondrial cement
Parent terms: is a P granule
Aspect: cellular component
Evidence codes: IBA biological aspect of ancestor; IDA direct assay; ISO sequence orthology; ISS sequence or structural similarity

Genes annotated directly (6):
- Asz1 (ankyrin repeat, SAM and basic leucine zipper domain containing 1): is active in, IBA | located in, ISO
- Ankrd34c (ankyrin repeat domain 34C): is active in, IBA
- Tdrd5 (tudor domain containing 5): located in, ISS; ISO
- Ddx4 (DEAD-box helicase 4): located in, ISS; ISO
- Ago2 (argonaute RISC catalytic component 2): located in, IDA PMID:27029769
- Wnt2 (Wnt family member 2): is active in, IBA | located in, ISO

Genes annotated directly: located in, ISO (4):
Piwil2, Tdrd1, Mov10l1, Tdrkh
